Organism: Homo sapiens
Source: DrugCentral

Targets (5):
- SLC5A1 (solute carrier family 5 member 1): pIC50 5.081; transporter
- SLC5A10 (solute carrier family 5 member 10): pIC50 5.959; transporter
- SLC5A11 (solute carrier family 5 member 11): pIC50 5.699; transporter
- SLC5A2 (solute carrier family 5 member 2): inhibitor; mechanism of action; pKd 7.244; transporter
- SLC5A9 (solute carrier family 5 member 9): pIC50 4.959; transporter

Compound: empagliflozin
